Relations of Homo sapiens MAP2K5 in curated interaction databases, through Pathway Commons

MAP2K5 interacts with AKT1 (BioGRID) [PMID 28205554]; ARAF (BioGRID) [PMID 28205554]; ARNT (BioGRID) [PMID 28205554]; ASRGL1 (IntAct/BioGRID) [PMID 21900206]; ATP5F1A (IntAct/BioGRID) [PMID 31980649]; BAG2 (IntAct/BioGRID) [PMID 31980649]; BCLAF1 (IntAct/BioGRID) [PMID 32707033]; BECN1 (BioGRID) [PMID 28205554]; C10orf88 (IntAct/BioGRID) [PMID 28514442, 33961781]; C18orf32 (BioGRID) [PMID 36736316]; C3orf36 (IntAct/BioGRID) [PMID 32296183]; CBX3 (IntAct/BioGRID) [PMID 32707033]; CCND2 (BioGRID) [PMID 28205554]; CCT2 (IntAct/BioGRID) [PMID 31980649]; CCT3 (IntAct/BioGRID) [PMID 31980649]; CCT4 (IntAct/BioGRID) [PMID 31980649]; CCT5 (IntAct/BioGRID) [PMID 31980649]; CCT6A (IntAct/BioGRID) [PMID 31980649]; CCT7 (IntAct/BioGRID) [PMID 31980649]; CCT8 (IntAct/BioGRID) [PMID 31980649]; CD44 (BioGRID) [PMID 28205554]; CDC37 (IntAct/BioGRID) [PMID 28514442, 31980649, 32707033]; CDC42BPB (IntAct/BioGRID) [PMID 20936779]; CDK4 (BioGRID) [PMID 28205554]; CDK6 (BioGRID) [PMID 28205554].
MAP2K5 interacts with CDKN2A (BioGRID) [PMID 28205554]; CDKN2B (BioGRID) [PMID 28205554]; CDKN2C (BioGRID) [PMID 28205554]; CHTOP (IntAct/BioGRID) [PMID 32707033]; DNAJA1 (IntAct/BioGRID) [PMID 31980649]; DNAJA2 (IntAct/BioGRID) [PMID 31980649]; DUSP21 (IntAct/BioGRID) [PMID 32296183]; EMD (IntAct/BioGRID) [PMID 31980649]; ENO1 (BioGRID) [PMID 15805119]; EPHA2 (BioGRID) [PMID 28205554]; ERBB2 (BioGRID) [PMID 28205554]; ESRRA (BioGRID) [PMID 21988832]; FGFR4 (BioGRID) [PMID 28205554]; FZR1 (BioGRID) [PMID 28205554]; GCH1 (BioGRID) [PMID 19294699]; GLIS2 (BioGRID) [PMID 28205554]; GRB2 (IntAct) [PMID 17474147]; GRM1 (BioGRID) [PMID 28205554]; GSK3B (IntAct) [PMID 17353931]; GUCD1 (IntAct/BioGRID) [PMID 32296183]; H2AZ1 (IntAct/BioGRID) [PMID 32707033]; HGF (BioGRID) [PMID 28205554]; HIF1A (BioGRID) [PMID 28205554]; HMGA1 (IntAct/BioGRID) [PMID 32707033]; HMGA2 (IntAct/BioGRID) [PMID 32707033].
MAP2K5 interacts with HMGN1 (IntAct/BioGRID) [PMID 32707033]; HNF4A (BIND) [PMID 14988562]; HSP90AA1 (IntAct/BioGRID) [PMID 22939624, 31980649, 32707033]; HSP90AB1 (IntAct/BioGRID) [PMID 22939624, 31980649, 32707033]; HSPA1A (BioGRID) [PMID 31980649]; HSPA1B (BioGRID) [PMID 31980649]; HSPA6 (IntAct/BioGRID) [PMID 31980649]; HSPA7 (IntAct/BioGRID) [PMID 31980649]; HSPA8 (IntAct/BioGRID) [PMID 31980649]; HSPB1 (IntAct/BioGRID) [PMID 31980649]; IL18BP (HPRD) [PMID 11073940]; LATS2 (BioGRID) [PMID 28205554]; LNX2 (IntAct/BioGRID) [PMID 21516116, 29892012, 31515488]; LSM14A (IntAct/BioGRID) [PMID 32707033]; LUZP1 (BioGRID) [PMID 35831314]; MACROH2A2 (IntAct/BioGRID) [PMID 32707033]; MAGEB2 (IntAct/BioGRID) [PMID 31980649]; MAP2K3 (BioGRID) [PMID 28205554]; MAP2K6 (BioGRID) [PMID 28205554]; MAP3K2 (BIND/IntAct/BioGRID) [PMID 11073940, 12659851, 19903815, 21988832, 24975362, 28514442 and 3 more]; MAP3K3 (IntAct/DIP/BioGRID/HPRD) [PMID 10593883, 11073940, 12813044, 14743216, 16861740, 19903815 and 5 more]; MAPK7 (BIND/IntAct/BioGRID/HPRD) [PMID 7759517, 9790194, 10473620, 12628002, 14583600, 24975362 and 4 more]; MAX (BIND) [PMID 12808131]; MDM4 (BioGRID) [PMID 28205554]; MET (BioGRID) [PMID 28205554].
MAP2K5 interacts with MORC2 (BioGRID) [PMID 35831314]; MYC (BIND/BioGRID) [PMID 12808131, 28205554]; NF2 (BioGRID) [PMID 28205554]; NXF1 (BioGRID) [PMID 22658674]; ONECUT1 (BIND) [PMID 14988562]; PARD6A (BioGRID) [PMID 12813044]; PDGFRA (BioGRID) [PMID 28205554]; PFDN5 (IntAct/BioGRID) [PMID 32296183]; PRKCI (BioGRID/HPRD) [PMID 11158308, 12813044]; PRKCZ (BioGRID/HPRD) [PMID 11158308]; RAF1 (BioGRID) [PMID 28205554]; RPL22L1 (IntAct/BioGRID) [PMID 31980649]; RPL28 (IntAct/BioGRID) [PMID 21988832]; SCRT1 (BioGRID) [PMID 36736316]; SCRT2 (BioGRID) [PMID 36736316]; SFN (IntAct/BioGRID) [PMID 32707033]; SIRT3 (IntAct) [PMID 19343720]; SLC25A11 (IntAct/BioGRID) [PMID 31980649]; SLC25A18 (IntAct/BioGRID) [PMID 31980649]; SLC25A22 (IntAct/BioGRID) [PMID 31980649]; SLC25A3 (IntAct/BioGRID) [PMID 31980649]; SQSTM1 (BIND/IntAct/BioGRID/HPRD) [PMID 12813044, 19903815, 31980649, 32296183, 34079125]; STAMBP (IntAct/BioGRID/HPRD) [PMID 16730941]; STK11 (BioGRID) [PMID 28205554]; TCP1 (IntAct/BioGRID) [PMID 31980649].
MAP2K5 interacts with TEAD2 (BioGRID) [PMID 28205554]; TERT (BioGRID) [PMID 28205554]; THRAP3 (IntAct/BioGRID) [PMID 32707033]; TOP2A (IntAct/BioGRID) [PMID 32707033]; TP53 (BioGRID) [PMID 28205554]; TRAF7 (IntAct/BioGRID) [PMID 28514442, 33961781]; TRIM25 (BioGRID) [PMID 29117863]; TSC1 (BioGRID) [PMID 28205554]; TUBA1B (IntAct/BioGRID) [PMID 31980649]; TUBA4A (IntAct/BioGRID) [PMID 31980649]; TUBB (IntAct/BioGRID) [PMID 31980649]; TUBB4B (IntAct/BioGRID) [PMID 31980649]; VIM (IntAct/BioGRID) [PMID 30021884]; XRCC6 (IntAct/BioGRID) [PMID 21988832]; YWHAZ (IntAct/BioGRID) [PMID 20936779]; ZNF426 (IntAct/BioGRID) [PMID 32296183]; ZNF620 (IntAct/BioGRID) [PMID 32296183]; ZNF808 (BioGRID) [PMID 35831314].
MAP2K5 is in a complex with CDC37 (CORUM) [PMID 14743216]; HSP90AA1 (CORUM) [PMID 14743216]; HSP90AB1 (CORUM) [PMID 14743216]; HSPA4 (CORUM) [PMID 14743216]; MAP3K3 (CORUM) [PMID 14743216]; MARK2 (CORUM) [PMID 14743216]; PDRG1 (CORUM) [PMID 14743216]; PFDN2 (CORUM) [PMID 14743216]; PRKCI (CORUM) [PMID 12813044]; SQSTM1 (CORUM) [PMID 12813044]; TRAF7 (CORUM) [PMID 14743216]; YWHAB (CORUM) [PMID 14743216]; YWHAE (CORUM) [PMID 14743216]; YWHAG (CORUM) [PMID 14743216]; YWHAH (CORUM) [PMID 14743216]; YWHAQ (CORUM) [PMID 14743216]; YWHAZ (CORUM) [PMID 14743216].